Organism: Pseudomonas aeruginosa PAO1
Source: Gene Ontology annotations
Aspect: molecular function
Evidence codes: IDA direct assay; IEA electronic annotation

Genes annotated directly (2):
- PA0468 (hypothetical protein): enables, IEA
- pchB: enables, IDA PMID:11937513; IDA PMID:19432488; IEA

Further genes annotated to more specific terms (77):
acnA, acnB, algL, aroB, aroC, aroQ1, aroQ2, atuE, catB, cynS, cynT, dsdA, edd, eno, fabA, fabZ, fadB, fumC1, fumC2, gmd, hemB, hemD, hisB, hpcG, hutU,
ilvD, leuC, leuD, liuC, mltB1, mltD, mutM, nth, PA0102, PA0242, PA0745, PA0794, PA0878, PA1018, PA1023, PA1135, PA1164, PA1171, PA1222, PA1255, PA1629, PA1683, PA1737, PA2215, PA2216,
PA2719, PA2865, PA2963, PA3302, PA3427, PA3591, PA3764, PA3992, PA4000, PA4015, PA4041, PA4171, PA4333, PA4336, PA4485, PA4676, PA4949, pfpI, pheA, pheC, phhB, prpD, rmlB, sltB1, thrC,
trpA, trpB

GO term: carbon-oxygen lyase activity
Catalysis of the breakage of a carbon-oxygen bond.
Identifier: GO:0016835
Parent terms: is a lyase activity
Child terms with annotated genes: hydro-lyase activity (60); carbon-oxygen lyase activity, acting on polysaccharides (12); carbon-oxygen lyase activity, acting on phosphates (3); isochorismate pyruvate lyase activity (1); class I DNA-(apurinic or apyrimidinic site) endonuclease activity (2)
